Organism: Homo sapiens
Source: Harmonizome dataset DISEASES Text-mining Gene-Disease Association Evidence Scores
Set type: disease
Association: gene-disease associations from automated text-mining of biomedical literature
Measurement: association by text-mining

Genes (9):
MDH2, MDH1, IGF2, B3GAT1, MB, GFAP, F8, GCG, CD34

Set: meninges sarcoma
